Disease: chromosome 16p11.2 deletion syndrome, 220-kb
Species: Xenopus tropicalis
Database: Alliance of Genome Resources disease annotations
Description: A chromosomal deletion syndrome that is characterized by developmental delay, mild intellectual disability and autism spectrum disorder and that has material basis in a partial deletion of the short arm of chromosome 16, specifically a deletion of a 220-kb region on chromosome 16p11.2 (chr16:28.73-28.95 Mb) encompassing approximately 9 genes, including the SH2B1 gene.
Identifier: DOID:0060398
Synonyms: chromosome 16p11.2 deletion syndrome; distal 16p11.2 microdeletion syndrome
Parent terms: is a chromosomal deletion syndrome
Evidence codes: IEA electronic annotation

Associated genes (3):
- sh2b1 (SH2B adaptor protein 1): implicated via orthology, IEA based on Lnk (Dme)
- sh2b2 (SH2B adaptor protein 2): implicated via orthology, IEA based on Lnk (Dme)
- sh2b3 (SH2B adaptor protein 3): implicated via orthology, IEA based on Lnk (Dme)
